GO term: biological_process (part 1 of 2)
Species: Nakaseomyces glabratus CBS 138
Database: Gene Ontology annotations
Description: A biological process is the execution of a genetically-encoded biological module or program. It consists of all the steps required to achieve the specific biological objective of the module. A biological process is accomplished by a particular set of molecular functions carried out by specific gene products (or macromolecular complexes), often in a highly regulated manner and in a particular temporal sequence.
Identifier: GO:0008150
Synonyms: biological process; physiological process
Child terms with annotated genes: cellular process (2334); reproductive process (86); multicellular organismal process (2); developmental process (25); growth (4); homeostatic process (56); biological process involved in interspecies interaction between organisms (35); response to stimulus (355); localization (465); biological process involved in intraspecies interaction between organisms (11); biological regulation (492); detoxification (26)
Aspect: biological process
Further genes annotated only to more specific terms: 2554
Evidence codes: ND no data

Genes annotated directly: involved in, ND (3048):
ABP1, ACO1, ADH1, ADH6, ADI1, ADP1, AED2, AHP1, ALD4, ALD5, APQ12, ARB1, ARF1, ARG1, ARO10, ARV1, ASK10, ASN2, ATF2, ATG14, ATG16, ATP7, AWP1, AWP10, AWP3a,
AWP3b, AWP4, AWP6, AWP7, AWP8, AWP9, BIG1, BMH1(A), BMT1, BMT2, BMT3, BMT4, BMT5, BMT6, BMT7, BPL1, BRE5, CAGL0A00165g, CAGL0A00187g, CAGL0A00231g, CAGL0A00253g, CAGL0A00319g, CAGL0A00341g, CAGL0A00363g, CAGL0A00385g,
CAGL0A00473g, CAGL0A00539g, CAGL0A00561g, CAGL0A00627g, CAGL0A00649g, CAGL0A00715g, CAGL0A00891g, CAGL0A00935g, CAGL0A01001g, CAGL0A01045g, CAGL0A01067g, CAGL0A01089g, CAGL0A01111g, CAGL0A01155g, CAGL0A01193g, CAGL0A01474g, CAGL0A01540g, CAGL0A01562g, CAGL0A01584g, CAGL0A01606g, CAGL0A01650g, CAGL0A01672g, CAGL0A01694g, CAGL0A01716g, CAGL0A01892g,
CAGL0A01958g, CAGL0A02002g, CAGL0A02024g, CAGL0A02046g, CAGL0A02134g, CAGL0A02145g, CAGL0A02255g, CAGL0A02277g, CAGL0A02299g, CAGL0A02343g, CAGL0A02409g, CAGL0A02486g, CAGL0A02508g, CAGL0A02552g, CAGL0A02574g, CAGL0A02596g, CAGL0A02618g, CAGL0A02651g, CAGL0A02673g, CAGL0A02706g, CAGL0A02728g, CAGL0A02750g, CAGL0A02794g, CAGL0A02816g, CAGL0A02838g,
CAGL0A02860g, CAGL0A02882g, CAGL0A02970g, CAGL0A02981g, CAGL0A02992g, CAGL0A03014g, CAGL0A03036g, CAGL0A03051g, CAGL0A03080g, CAGL0A03146g, CAGL0A03190g, CAGL0A03212g, CAGL0A03300g, CAGL0A03344g, CAGL0A03355r, CAGL0A03410g, CAGL0A03454g, CAGL0A03498g, CAGL0A03564g, CAGL0A03586g, CAGL0A03608g, CAGL0A03652g, CAGL0A03674g, CAGL0A03784g, CAGL0A03806g,
CAGL0A03828g, CAGL0A03883g, CAGL0A03949g, CAGL0A03971g, CAGL0A03993g, CAGL0A04015g, CAGL0A04037g, CAGL0A04081g, CAGL0A04103g, CAGL0A04125g, CAGL0A04169g, CAGL0A04213g, CAGL0A04257g, CAGL0A04279g, CAGL0A04323g, CAGL0A04345g, CAGL0A04367g, CAGL0A04389g, CAGL0A04499g, CAGL0A04532r, CAGL0A04543g, CAGL0A04631g, CAGL0A04653g, CAGL0A04697g, CAGL0A04741g,
CAGL0B00308g, CAGL0B00330g, CAGL0B00352g, CAGL0B00374g, CAGL0B00396g, CAGL0B00418g, CAGL0B00440g, CAGL0B00462g, CAGL0B00528g, CAGL0B00572g, CAGL0B00594g, CAGL0B00616g, CAGL0B00660g, CAGL0B00682g, CAGL0B00715g, CAGL0B00748g, CAGL0B00792g, CAGL0B00814g, CAGL0B00880g, CAGL0B00924g, CAGL0B00946g, CAGL0B00968g, CAGL0B01012g, CAGL0B01078g, CAGL0B01100g,
CAGL0B01144g, CAGL0B01188g, CAGL0B01463g, CAGL0B01589g, CAGL0B01595g, CAGL0B01617g, CAGL0B01639g, CAGL0B01705g, CAGL0B01771g, CAGL0B01859g, CAGL0B01875g, CAGL0B01903g, CAGL0B01969g, CAGL0B01991g, CAGL0B02057g, CAGL0B02123g, CAGL0B02137r, CAGL0B02145g, CAGL0B02255g, CAGL0B02277g, CAGL0B02299g, CAGL0B02365g, CAGL0B02387g, CAGL0B02409g, CAGL0B02431g,
CAGL0B02453g, CAGL0B02519g, CAGL0B02541g, CAGL0B02585g, CAGL0B02629g, CAGL0B02651g, CAGL0B02695g, CAGL0B02755g, CAGL0B02761g, CAGL0B02816g, CAGL0B02860g, CAGL0B03091g, CAGL0B03113g, CAGL0B03179g, CAGL0B03201g, CAGL0B03223g, CAGL0B03267g, CAGL0B03289g, CAGL0B03311g, CAGL0B03355g, CAGL0B03443g, CAGL0B03465g, CAGL0B03520r, CAGL0B03531g, CAGL0B03575g,
CAGL0B03608g, CAGL0B03817g, CAGL0B03855g, CAGL0B03861g, CAGL0B03883g, CAGL0B03899g, CAGL0B03949g, CAGL0B03971g, CAGL0B04103g, CAGL0B04169g, CAGL0B04191g, CAGL0B04213g, CAGL0B04279g, CAGL0B04323g, CAGL0B04345g, CAGL0B04411g, CAGL0B04455g, CAGL0B04477g, CAGL0B04499g, CAGL0B04543g, CAGL0B04587g, CAGL0B04697g, CAGL0B04719g, CAGL0B04763g, CAGL0B04785g,
CAGL0B04807g, CAGL0B04829g, CAGL0B04851g, CAGL0B04873g, CAGL0B04939g, CAGL0B04961g, CAGL0B05049g, CAGL0C00253g, CAGL0C00319g, CAGL0C00385g, CAGL0C00407g, CAGL0C00429g, CAGL0C00451g, CAGL0C00495g, CAGL0C00605g, CAGL0C00671g, CAGL0C00715g, CAGL0C00781g, CAGL0C00792g, CAGL0C00803g, CAGL0C00814g, CAGL0C00825g, CAGL0C00836g, CAGL0C00858g, CAGL0C00869g,
CAGL0C00946g, CAGL0C00968g, CAGL0C01133g, CAGL0C01155g, CAGL0C01177g, CAGL0C01309g, CAGL0C01325g, CAGL0C01331g, CAGL0C01375g, CAGL0C01485g, CAGL0C01507g, CAGL0C01595g, CAGL0C01617g, CAGL0C01639g, CAGL0C01661g, CAGL0C01749g, CAGL0C01793g, CAGL0C01815g, CAGL0C01859g, CAGL0C01881g, CAGL0C01969g, CAGL0C01991g, CAGL0C02013g, CAGL0C02035g, CAGL0C02057g,
CAGL0C02079g, CAGL0C02101g, CAGL0C02123g, CAGL0C02145g, CAGL0C02167g, CAGL0C02233g, CAGL0C02255g, CAGL0C02365g, CAGL0C02387g, CAGL0C02409g, CAGL0C02431g, CAGL0C02475g, CAGL0C02497g, CAGL0C02519g, CAGL0C02585g, CAGL0C02623g, CAGL0C02629g, CAGL0C02651g, CAGL0C02673g, CAGL0C02717g, CAGL0C02739g, CAGL0C02761g, CAGL0C02805g, CAGL0C02827g, CAGL0C02871g,
CAGL0C02937g, CAGL0C02981g, CAGL0C03003g, CAGL0C03025g, CAGL0C03113g, CAGL0C03179g, CAGL0C03201g, CAGL0C03311g, CAGL0C03355g, CAGL0C03369g, CAGL0C03384r, CAGL0C03432r, CAGL0C03465g, CAGL0C03487g, CAGL0C03531g, CAGL0C03553g, CAGL0C03575g, CAGL0C03652g, CAGL0C03674g, CAGL0C03696g, CAGL0C03740g, CAGL0C03850g, CAGL0C04169g, CAGL0C04191g, CAGL0C04213g,
CAGL0C04235g, CAGL0C04279g, CAGL0C04367g, CAGL0C04389g, CAGL0C04411g, CAGL0C04543g, CAGL0C04565g, CAGL0C04587g, CAGL0C04763g, CAGL0C04785g, CAGL0C04829g, CAGL0C04851g, CAGL0C04873g, CAGL0C04895g, CAGL0C04933g, CAGL0C05027g, CAGL0C05049g, CAGL0C05225g, CAGL0C05269g, CAGL0C05313g, CAGL0C05401g, CAGL0C05445g, CAGL0C05461g, CAGL0C05467g, CAGL0C05489g,
CAGL0C05511g, CAGL0C05555g, CAGL0C05577g, CAGL0D00143g, CAGL0D00198g, CAGL0D00220g, CAGL0D00242g, CAGL0D00374g, CAGL0D00396g, CAGL0D00418g, CAGL0D00440g, CAGL0D00506g, CAGL0D00572g, CAGL0D00594g, CAGL0D00627r, CAGL0D00660g, CAGL0D00682g, CAGL0D00726g, CAGL0D00748g, CAGL0D00836g, CAGL0D00869g, CAGL0D00946g, CAGL0D00990g, CAGL0D01144g, CAGL0D01166g,
CAGL0D01232g, CAGL0D01254g, CAGL0D01276g, CAGL0D01320g, CAGL0D01430g, CAGL0D01452g, CAGL0D01496g, CAGL0D01518g, CAGL0D01540g, CAGL0D01584g, CAGL0D01606g, CAGL0D01782g, CAGL0D01804g, CAGL0D01837g, CAGL0D01980g, CAGL0D02018g, CAGL0D02024g, CAGL0D02046g, CAGL0D02101r, CAGL0D02134g, CAGL0D02156g, CAGL0D02222g, CAGL0D02266g, CAGL0D02288g, CAGL0D02310g,
CAGL0D02332g, CAGL0D02354g, CAGL0D02398g, CAGL0D02508g, CAGL0D02552g, CAGL0D02728g, CAGL0D02761g, CAGL0D02794g, CAGL0D02838g, CAGL0D02860g, CAGL0D02970g, CAGL0D03036g, CAGL0D03102g, CAGL0D03124g, CAGL0D03146g, CAGL0D03212g, CAGL0D03234g, CAGL0D03278g, CAGL0D03322g, CAGL0D03454g, CAGL0D03520g, CAGL0D03630g, CAGL0D03652g, CAGL0D03696g, CAGL0D03762g,
CAGL0D03784g, CAGL0D03806g, CAGL0D03850g, CAGL0D03872g, CAGL0D03916g, CAGL0D03960g, CAGL0D03982g, CAGL0D04004g, CAGL0D04070g, CAGL0D04158g, CAGL0D04202g, CAGL0D04378g, CAGL0D04394g, CAGL0D04400g, CAGL0D04444g, CAGL0D04488g, CAGL0D04510g, CAGL0D04730g, CAGL0D04774g, CAGL0D04796g, CAGL0D04818g, CAGL0D04834g, CAGL0D04840g, CAGL0D04884g, CAGL0D04928g,
CAGL0D04950g, CAGL0D05060g, CAGL0D05082g, CAGL0D05104g, CAGL0D05192g, CAGL0D05236g, CAGL0D05280g, CAGL0D05318g, CAGL0D05324g, CAGL0D05456g, CAGL0D05500g, CAGL0D05522g, CAGL0D05544g, CAGL0D05566g, CAGL0D05588g, CAGL0D05610g, CAGL0D05632g, CAGL0D05654g, CAGL0D05676g, CAGL0D05720g, CAGL0D05764g, CAGL0D05896g, CAGL0D05962g, CAGL0D06028g, CAGL0D06050g,
CAGL0D06094g, CAGL0D06154g, CAGL0D06204g, CAGL0D06226g, CAGL0D06270g, CAGL0D06292g, CAGL0D06314g, CAGL0D06336g, CAGL0D06380g, CAGL0D06468g, CAGL0D06534g, CAGL0D06578g, CAGL0D06622g, CAGL0D06644g, CAGL0D06710g, CAGL0E00165g, CAGL0E00187g, CAGL0E00231g, CAGL0E00407g, CAGL0E00429g, CAGL0E00495g, CAGL0E00517g, CAGL0E00539g, CAGL0E00605g, CAGL0E00671g,
CAGL0E00737g, CAGL0E00759g, CAGL0E00803g, CAGL0E00869g, CAGL0E00891g, CAGL0E00957g, CAGL0E01067g, CAGL0E01111g, CAGL0E01155g, CAGL0E01199g, CAGL0E01221g, CAGL0E01309g, CAGL0E01441g, CAGL0E01573g, CAGL0E01595g, CAGL0E01639g, CAGL0E01661g, CAGL0E01947g, CAGL0E02057g, CAGL0E02079g, CAGL0E02101g, CAGL0E02145g, CAGL0E02167g, CAGL0E02189g, CAGL0E02211g,
CAGL0E02255g, CAGL0E02299g, CAGL0E02387g, CAGL0E02409g, CAGL0E02431g, CAGL0E02497g, CAGL0E02519g, CAGL0E02673g, CAGL0E02739g, CAGL0E02761g, CAGL0E02783g, CAGL0E02827g, CAGL0E02849g, CAGL0E02915g, CAGL0E02937g, CAGL0E02959g, CAGL0E02981g, CAGL0E03003g, CAGL0E03025g, CAGL0E03069g, CAGL0E03223g, CAGL0E03245g, CAGL0E03267g, CAGL0E03289g, CAGL0E03311g,
CAGL0E03366g, CAGL0E03421g, CAGL0E03498g, CAGL0E03542g, CAGL0E03564g, CAGL0E03740g, CAGL0E03762g, CAGL0E03784g, CAGL0E03806g, CAGL0E03828g, CAGL0E03960g, CAGL0E04026g, CAGL0E04114g, CAGL0E04158g, CAGL0E04224g, CAGL0E04246g, CAGL0E04268g, CAGL0E04312g, CAGL0E04378g, CAGL0E04433r, CAGL0E04444g, CAGL0E04466g, CAGL0E04488g, CAGL0E04510g, CAGL0E04532g,
CAGL0E04548g, CAGL0E04554g, CAGL0E04664g, CAGL0E04686g, CAGL0E04708g, CAGL0E04818g, CAGL0E04840g, CAGL0E04862g, CAGL0E04884g, CAGL0E04906g, CAGL0E04928g, CAGL0E04950g, CAGL0E05016g, CAGL0E05104g, CAGL0E05126g, CAGL0E05192g, CAGL0E05214g, CAGL0E05236g, CAGL0E05302g, CAGL0E05368g, CAGL0E05456g, CAGL0E05522g, CAGL0E05566g, CAGL0E05698g, CAGL0E05742g,
CAGL0E05786g, CAGL0E05830g, CAGL0E05962g, CAGL0E05984g, CAGL0E06050g, CAGL0E06072g, CAGL0E06094g, CAGL0E06116g, CAGL0E06270g, CAGL0E06336g, CAGL0E06380g, CAGL0E06402g, CAGL0E06424g, CAGL0E06490g, CAGL0E06512g, CAGL0E06534g, CAGL0E06556g, CAGL0F00297g, CAGL0F00341g, CAGL0F00407g, CAGL0F00473g, CAGL0F00539g, CAGL0F00583g, CAGL0F00627g, CAGL0F00715g,
CAGL0F00737g, CAGL0F00869g, CAGL0F00891g, CAGL0F01001g, CAGL0F01023g, CAGL0F01089g, CAGL0F01177g, CAGL0F01221g, CAGL0F01243g, CAGL0F01573g, CAGL0F01595g, CAGL0F01617g, CAGL0F01639g, CAGL0F01661g, CAGL0F01727g, CAGL0F01815g, CAGL0F01859g, CAGL0F01881g, CAGL0F01903g, CAGL0F01925g, CAGL0F01969g, CAGL0F01991g, CAGL0F02013g, CAGL0F02057g, CAGL0F02101g,
CAGL0F02123g, CAGL0F02233g, CAGL0F02255g, CAGL0F02277g, CAGL0F02299g, CAGL0F02343g, CAGL0F02365g, CAGL0F02497g, CAGL0F02513g, CAGL0F02541g, CAGL0F02585g, CAGL0F02607g, CAGL0F02651g, CAGL0F02739g, CAGL0F02783g, CAGL0F02827g, CAGL0F02849g, CAGL0F02948r, CAGL0F03003g, CAGL0F03047g, CAGL0F03113g, CAGL0F03135g, CAGL0F03179g, CAGL0F03223g, CAGL0F03261g,
CAGL0F03267g, CAGL0F03289g, CAGL0F03333g, CAGL0F03421g, CAGL0F03443g, CAGL0F03465g, CAGL0F03487g, CAGL0F03575g, CAGL0F03619g, CAGL0F03641g, CAGL0F03663g, CAGL0F03751g, CAGL0F03773g, CAGL0F03795g, CAGL0F03817g, CAGL0F03839g, CAGL0F03927g, CAGL0F03971g, CAGL0F04015g, CAGL0F04092g, CAGL0F04103g, CAGL0F04125g, CAGL0F04191g, CAGL0F04235g, CAGL0F04257g,
CAGL0F04301g, CAGL0F04345g, CAGL0F04367g, CAGL0F04499g, CAGL0F04521g, CAGL0F04543g, CAGL0F04565g, CAGL0F04587g, CAGL0F04609g, CAGL0F04631g, CAGL0F04697g, CAGL0F04719g, CAGL0F04763g, CAGL0F04785g, CAGL0F04807g, CAGL0F04851g, CAGL0F04873g, CAGL0F04917g, CAGL0F04983g, CAGL0F05005g, CAGL0F05049g, CAGL0F05071g, CAGL0F05093g, CAGL0F05115g, CAGL0F05137g,
CAGL0F05181g, CAGL0F05225g, CAGL0F05247g, CAGL0F05329g, CAGL0F05379g, CAGL0F05423g, CAGL0F05445g, CAGL0F05467g, CAGL0F05489g, CAGL0F05511g, CAGL0F05533g, CAGL0F05555g, CAGL0F05577g, CAGL0F05599g, CAGL0F05643g, CAGL0F05687g, CAGL0F05709g, CAGL0F05731g, CAGL0F05753g, CAGL0F05775g, CAGL0F05819g, CAGL0F05841g, CAGL0F05907g, CAGL0F05929g, CAGL0F06061g,
CAGL0F06127g, CAGL0F06215g, CAGL0F06237g, CAGL0F06259g, CAGL0F06325g, CAGL0F06369g, CAGL0F06457g, CAGL0F06523g, CAGL0F06545g, CAGL0F06567g, CAGL0F06600r, CAGL0F06611g, CAGL0F06633g, CAGL0F06655g, CAGL0F06693g, CAGL0F06699g, CAGL0F06721g, CAGL0F06765g, CAGL0F06831g, CAGL0F06897g, CAGL0F06919g, CAGL0F07007g, CAGL0F07095g, CAGL0F07117g, CAGL0F07139g,
CAGL0F07271g, CAGL0F07293g, CAGL0F07315g, CAGL0F07359g, CAGL0F07403g, CAGL0F07425g, CAGL0F07447g, CAGL0F07469g, CAGL0F07513g, CAGL0F07535g, CAGL0F07623g, CAGL0F07733g, CAGL0F07777g, CAGL0F07799g, CAGL0F07821g, CAGL0F07843g, CAGL0F07887g, CAGL0F07931g, CAGL0F07953g, CAGL0F07975g, CAGL0F07997g, CAGL0F08085g, CAGL0F08173g, CAGL0F08217g, CAGL0F08261g,
CAGL0F08437g, CAGL0F08481g, CAGL0F08525g, CAGL0F08558r, CAGL0F08591g, CAGL0F08613g, CAGL0F08635g, CAGL0F08679g, CAGL0F08745g, CAGL0F08767g, CAGL0F08833g, CAGL0F08855g, CAGL0F08877g, CAGL0F08965g, CAGL0F09009g, CAGL0F09141g, CAGL0F09163g, CAGL0F09185g, CAGL0F09251g, CAGL0G00099g, CAGL0G00143g, CAGL0G00154g, CAGL0G00264g, CAGL0G00297g, CAGL0G00330g,
CAGL0G00374g, CAGL0G00396g, CAGL0G00418g, CAGL0G00462g, CAGL0G00506g, CAGL0G00550g, CAGL0G00660g, CAGL0G00682g, CAGL0G00792g, CAGL0G00836g, CAGL0G00858g, CAGL0G00864r, CAGL0G00869r, CAGL0G00874r, CAGL0G00946g, CAGL0G00968g, CAGL0G01012g, CAGL0G01122g, CAGL0G01166g, CAGL0G01188g, CAGL0G01276g, CAGL0G01298g, CAGL0G01342g, CAGL0G01386g, CAGL0G01408g,
CAGL0G01452g, CAGL0G01474g, CAGL0G01562g, CAGL0G01628g, CAGL0G01672g, CAGL0G01694g, CAGL0G01738g, CAGL0G01760g, CAGL0G01848g, CAGL0G01892g, CAGL0G01947g, CAGL0G01969g, CAGL0G02013g, CAGL0G02057g, CAGL0G02123g, CAGL0G02145g, CAGL0G02255g, CAGL0G02277g, CAGL0G02299g, CAGL0G02343g, CAGL0G02387g, CAGL0G02497g, CAGL0G02519g, CAGL0G02535g, CAGL0G02541g,
CAGL0G02629g, CAGL0G02651g, CAGL0G02695g, CAGL0G02739g, CAGL0G02761g, CAGL0G02783g, CAGL0G02849g, CAGL0G02871g, CAGL0G02882r, CAGL0G02959g, CAGL0G03003g, CAGL0G03069g, CAGL0G03113g, CAGL0G03245g, CAGL0G03267g, CAGL0G03333g, CAGL0G03377g, CAGL0G03487g, CAGL0G03531g, CAGL0G03553g, CAGL0G03685g, CAGL0G03707g, CAGL0G03729g, CAGL0G03751g, CAGL0G03905g,
CAGL0G03949g, CAGL0G03971g, CAGL0G03993g, CAGL0G04015g, CAGL0G04037g, CAGL0G04169g, CAGL0G04191g, CAGL0G04213g, CAGL0G04345g, CAGL0G04367g, CAGL0G04411g, CAGL0G04521g, CAGL0G04565g, CAGL0G04587g, CAGL0G04631g, CAGL0G04653g, CAGL0G04675g, CAGL0G04719g, CAGL0G04763g, CAGL0G04785g, CAGL0G04829g, CAGL0G04917g, CAGL0G04939g, CAGL0G04961g, CAGL0G04983g,
CAGL0G05005g, CAGL0G05049g, CAGL0G05093g, CAGL0G05159g, CAGL0G05181g, CAGL0G05203g, CAGL0G05269g, CAGL0G05291g, CAGL0G05329g, CAGL0G05357g, CAGL0G05379g, CAGL0G05401g, CAGL0G05445g, CAGL0G05467g, CAGL0G05489g, CAGL0G05511g, CAGL0G05522g, CAGL0G05544g, CAGL0G05566g, CAGL0G05588g, CAGL0G05610g, CAGL0G05632g, CAGL0G05654g, CAGL0G05676g, CAGL0G05742g,
CAGL0G05786g, CAGL0G05808g, CAGL0G05830g, CAGL0G05852g, CAGL0G05896g, CAGL0G05918g, CAGL0G05951r, CAGL0G05962g, CAGL0G05984g, CAGL0G06006g, CAGL0G06050g, CAGL0G06094g, CAGL0G06116g, CAGL0G06160g, CAGL0G06182g, CAGL0G06248g, CAGL0G06292g, CAGL0G06314g, CAGL0G06336g, CAGL0G06380g, CAGL0G06424g, CAGL0G06446g, CAGL0G06578g, CAGL0G06600g, CAGL0G06622g,
CAGL0G06644g, CAGL0G06798g, CAGL0G06820g, CAGL0G06842g, CAGL0G06864g, CAGL0G06886g, CAGL0G06930g, CAGL0G06996g, CAGL0G07018g, CAGL0G07040g, CAGL0G07062g, CAGL0G07128g, CAGL0G07188g, CAGL0G07271g, CAGL0G07293g, CAGL0G07315g, CAGL0G07403g, CAGL0G07447g, CAGL0G07469g, CAGL0G07529g, CAGL0G07557g, CAGL0G07645g, CAGL0G07667g, CAGL0G07689g, CAGL0G07711g,
CAGL0G07755g, CAGL0G07777g, CAGL0G07799g, CAGL0G07821g, CAGL0G07881g, CAGL0G07887g, CAGL0G07975g, CAGL0G07997g, CAGL0G08019g, CAGL0G08041g, CAGL0G08107g, CAGL0G08195g, CAGL0G08217g, CAGL0G08228g, CAGL0G08294g, CAGL0G08338g, CAGL0G08382g, CAGL0G08426g, CAGL0G08492g, CAGL0G08602g, CAGL0G08646g, CAGL0G08668g, CAGL0G08690g, CAGL0G08778g, CAGL0G08800g,
CAGL0G08888g, CAGL0G08954g, CAGL0G09064g, CAGL0G09086g, CAGL0G09108g, CAGL0G09119g, CAGL0G09152g, CAGL0G09218g, CAGL0G09229g, CAGL0G09251g, CAGL0G09273g, CAGL0G09295g, CAGL0G09361g, CAGL0G09493g, CAGL0G09537g, CAGL0G09559g, CAGL0G09603g, CAGL0G09625g, CAGL0G09647g, CAGL0G09680r, CAGL0G09691g, CAGL0G09779g, CAGL0G09823g, CAGL0G09845g, CAGL0G09867g,
CAGL0G09955g, CAGL0G09999g, CAGL0G10131g, CAGL0H00209g, CAGL0H00264g, CAGL0H00286g, CAGL0H00308g, CAGL0H00330g, CAGL0H00341r, CAGL0H00352g, CAGL0H00418g, CAGL0H00484g, CAGL0H00550g, CAGL0H00572g, CAGL0H00594g, CAGL0H00616g, CAGL0H00704g, CAGL0H00737g, CAGL0H00781g, CAGL0H00803g, CAGL0H00825g, CAGL0H00869g, CAGL0H00935g, CAGL0H01001g, CAGL0H01023g,
CAGL0H01045g, CAGL0H01067g, CAGL0H01111g, CAGL0H01144g, CAGL0H01177g, CAGL0H01221g, CAGL0H01331g, CAGL0H01353g, CAGL0H01397g, CAGL0H01419g, CAGL0H01441g, CAGL0H01463g, CAGL0H01485g, CAGL0H01507g, CAGL0H01551g, CAGL0H01573g, CAGL0H01595g, CAGL0H01606g, CAGL0H01617g, CAGL0H01661g, CAGL0H01749g, CAGL0H01793g, CAGL0H01881g, CAGL0H01947g, CAGL0H02035g,
CAGL0H02101g, CAGL0H02123g, CAGL0H02167g, CAGL0H02189g, CAGL0H02211g, CAGL0H02255g, CAGL0H02277g, CAGL0H02299g, CAGL0H02321g, CAGL0H02343g, CAGL0H02365g, CAGL0H02387g, CAGL0H02453g, CAGL0H02475g, CAGL0H02491g, CAGL0H02497g, CAGL0H02519g, CAGL0H02541g, CAGL0H02563g, CAGL0H02651g, CAGL0H02673g, CAGL0H02695g, CAGL0H02717g, CAGL0H02783g, CAGL0H02827g,
CAGL0H02871g, CAGL0H03025g, CAGL0H03047g, CAGL0H03091g, CAGL0H03113g, CAGL0H03157g, CAGL0H03179g, CAGL0H03201g, CAGL0H03223g, CAGL0H03267g, CAGL0H03289g, CAGL0H03311g, CAGL0H03333g, CAGL0H03410r, CAGL0H03416r, CAGL0H03421g, CAGL0H03465g, CAGL0H03597g, CAGL0H03619g, CAGL0H03641g, CAGL0H03707g, CAGL0H03773g, CAGL0H03839g, CAGL0H03861g, CAGL0H03905g,
CAGL0H04015g, CAGL0H04037g, CAGL0H04059g, CAGL0H04103g, CAGL0H04125g, CAGL0H04147g, CAGL0H04169g, CAGL0H04191g, CAGL0H04290g, CAGL0H04323g, CAGL0H04389g, CAGL0H04499g, CAGL0H04543g, CAGL0H04587g, CAGL0H04609g, CAGL0H04675g, CAGL0H04719g, CAGL0H04741g, CAGL0H04763g, CAGL0H04785g, CAGL0H04807g, CAGL0H04851g, CAGL0H04873g, CAGL0H04895g, CAGL0H05005g,
CAGL0H05027g, CAGL0H05115g, CAGL0H05137g, CAGL0H05159g, CAGL0H05203g, CAGL0H05225g, CAGL0H05247g, CAGL0H05313g, CAGL0H05357g, CAGL0H05379g, CAGL0H05401g, CAGL0H05423g, CAGL0H05489g, CAGL0H05555g, CAGL0H05709g, CAGL0H05753g, CAGL0H05764g, CAGL0H05797g, CAGL0H05819g, CAGL0H05841g, CAGL0H05885g, CAGL0H05929g, CAGL0H05951g, CAGL0H05973g, CAGL0H05995g,
CAGL0H06127g, CAGL0H06149g, CAGL0H06171g, CAGL0H06193g, CAGL0H06237g, CAGL0H06303g, CAGL0H06391g, CAGL0H06435g, CAGL0H06468r, CAGL0H06501g, CAGL0H06545g, CAGL0H06611g, CAGL0H06622g, CAGL0H06655g, CAGL0H06677g, CAGL0H06721g, CAGL0H06732g, CAGL0H06743g, CAGL0H06787g, CAGL0H06809g, CAGL0H06897g, CAGL0H06963g, CAGL0H07023g, CAGL0H07029g, CAGL0H07073g,
CAGL0H07095g, CAGL0H07139g, CAGL0H07161g, CAGL0H07183g, CAGL0H07205g, CAGL0H07227g, CAGL0H07271g, CAGL0H07293g, CAGL0H07337g, CAGL0H07381g, CAGL0H07425g, CAGL0H07447g, CAGL0H07491g, CAGL0H07557g, CAGL0H07601g, CAGL0H07623g, CAGL0H07645g, CAGL0H07689g, CAGL0H07755g, CAGL0H07799g, CAGL0H07931g, CAGL0H07953g, CAGL0H08063g, CAGL0H08085g, CAGL0H08107g,
CAGL0H08129g, CAGL0H08195g, CAGL0H08217g, CAGL0H08239g, CAGL0H08261g, CAGL0H08305g, CAGL0H08349g, CAGL0H08393g, CAGL0H08459g, CAGL0H08481g, CAGL0H08525g, CAGL0H08541g, CAGL0H08580g, CAGL0H08690g, CAGL0H08712g, CAGL0H08756g, CAGL0H08778g, CAGL0H08800g, CAGL0H08844g, CAGL0H08866g, CAGL0H08888g, CAGL0H08910g, CAGL0H09020g, CAGL0H09042g, CAGL0H09086g,
CAGL0H09108g, CAGL0H09130g, CAGL0H09306g, CAGL0H09328g, CAGL0H09394g, CAGL0H09460g, CAGL0H09482g, CAGL0H09526g, CAGL0H09636g, CAGL0H09658g, CAGL0H09680g, CAGL0H09702g, CAGL0H09746g, CAGL0H09768g, CAGL0H09812g, CAGL0H09922g, CAGL0H09944g, CAGL0H09966g, CAGL0H09988g, CAGL0H10010g, CAGL0H10054g, CAGL0H10076g, CAGL0H10098g, CAGL0H10164g, CAGL0H10202g,
CAGL0H10274g, CAGL0H10296g, CAGL0H10340g, CAGL0H10362g, CAGL0H10384g, CAGL0H10450g, CAGL0H10472g, CAGL0H10560g, CAGL0H10582g, CAGL0I00209g, CAGL0I00374g, CAGL0I00396g, CAGL0I00462g, CAGL0I00506g, CAGL0I00550g, CAGL0I00572g, CAGL0I00616g, CAGL0I00660g, CAGL0I00704g, CAGL0I00726g, CAGL0I00748g, CAGL0I00770g, CAGL0I00814g, CAGL0I00836g, CAGL0I00858g,
CAGL0I00924g, CAGL0I00990g, CAGL0I01034g, CAGL0I01056g, CAGL0I01144g, CAGL0I01188g, CAGL0I01210g, CAGL0I01232g, CAGL0I01254g, CAGL0I01320g, CAGL0I01364g, CAGL0I01474g, CAGL0I01518g, CAGL0I01584g, CAGL0I01606g, CAGL0I01650g, CAGL0I01672g, CAGL0I01694g, CAGL0I01826g, CAGL0I01848g, CAGL0I01892g, CAGL0I01914g, CAGL0I01936g, CAGL0I01958g, CAGL0I01980g,
CAGL0I02002g, CAGL0I02046g, CAGL0I02068g, CAGL0I02090g, CAGL0I02112g, CAGL0I02178g, CAGL0I02244g, CAGL0I02310g, CAGL0I02332g, CAGL0I02354g, CAGL0I02398g, CAGL0I02420g, CAGL0I02530g, CAGL0I02574g, CAGL0I02596g, CAGL0I02684g, CAGL0I02728g, CAGL0I02794g, CAGL0I02827g, CAGL0I02860g, CAGL0I02882g, CAGL0I02904g, CAGL0I02926g, CAGL0I02948g, CAGL0I02992g,
CAGL0I03014g, CAGL0I03168g, CAGL0I03212g, CAGL0I03256g, CAGL0I03366g, CAGL0I03454g, CAGL0I03476g, CAGL0I03520g, CAGL0I03542g, CAGL0I03608g, CAGL0I03674g, CAGL0I03740g, CAGL0I03762g, CAGL0I03850g, CAGL0I03916g, CAGL0I04004g, CAGL0I04015r, CAGL0I04026g, CAGL0I04092g, CAGL0I04114g, CAGL0I04125g, CAGL0I04202g, CAGL0I04290g, CAGL0I04328g, CAGL0I04334g,
CAGL0I04466g, CAGL0I04488g, CAGL0I04510g, CAGL0I04620g, CAGL0I04642g, CAGL0I04664g, CAGL0I04704r, CAGL0I04752g, CAGL0I04774g, CAGL0I04818g, CAGL0I04884g, CAGL0I04928g, CAGL0I04972g, CAGL0I05060g, CAGL0I05082g, CAGL0I05258g, CAGL0I05302g, CAGL0I05324g, CAGL0I05412g, CAGL0I05434g, CAGL0I05478g, CAGL0I05566g, CAGL0I05588g, CAGL0I05610g, CAGL0I05654g,
CAGL0I05676g, CAGL0I05764g, CAGL0I05874g, CAGL0I05918g, CAGL0I05934g, CAGL0I05940g, CAGL0I05962g, CAGL0I05984g, CAGL0I06028g, CAGL0I06116g, CAGL0I06138g, CAGL0I06226g, CAGL0I06270g, CAGL0I06314g, CAGL0I06424g, CAGL0I06446g, CAGL0I06457g, CAGL0I06490g, CAGL0I06534g, CAGL0I06556g, CAGL0I06666g, CAGL0I06710g, CAGL0I06721g, CAGL0I06831g, CAGL0I06853g
